GO term: outer kinetochore
Species: Gallus gallus
Database: Gene Ontology annotations
Description: The region of a kinetochore most external to centromeric DNA; this outer region mediates kinetochore-microtubule interactions.
Identifier: GO:0000940
Synonyms: condensed chromosome outer kinetochore; condensed nuclear chromosome outer kinetochore; outer kinetochore of condensed chromosome; outer kinetochore of condensed nuclear chromosome
Parent terms: is a protein-containing complex; part of kinetochore
Child terms with annotated genes: MIS12/MIND type complex (2); Ndc80 complex (3); SKA complex (1)
Aspect: cellular component
Evidence codes: IBA biological aspect of ancestor; IEA electronic annotation

Genes annotated directly (5):
- SKA1 (spindle and kinetochore associated complex subunit 1): part of, IBA
- SKA3 (spindle and kinetochore associated complex subunit 3): part of, IEA; IBA
- SKA2P1: part of, IEA; IBA
- SPDL1 (spindle apparatus coiled-coil protein 1): part of, IBA; IEA
- LOC121108481 (spindle and kinetochore-associated protein 1-like): part of, IBA

Genes annotated directly: part of, IEA (8):
- MIS12 (MIS12, kinetochore complex component)
- SPC25 (SPC25, NDC80 kinetochore complex component)
- CENPF (centromere protein F)
- BUB1B (BUB1 mitotic checkpoint serine/threonine kinase B)
- NDC80 (NDC80, kinetochore complex component)
- NUF2 (NUF2, NDC80 kinetochore complex component)
- BUB1 (BUB1 mitotic checkpoint serine/threonine kinase)
- PLK1 (polo like kinase 1)

Further genes annotated to more specific terms (1):
DSN1
